ubiquitin-dependent protein catabolic process (GO:0006511)
Caenorhabditis elegans, WormEnrichr library GO Biological Process 2018

Set type: genes annotated to a Gene Ontology biological process

Genes (96):
rbx-2, pbs-5, usp-46, pas-7, F37A4.5, fsn-1, ubc-3, hecw-1, rpn-9, ubc-20, pbs-4, rpn-5, npl-4.1, rad-23, gid-2, ubc-14, pbs-2, pas-3, otub-2, ari-2, F56D2.5, pas-5, ubc-21, wwp-1, spsb-2,
tli-1, zif-1, pas-2, ubxn-2, bath-44, rpn-11, rpt-4, ubc-12, rpn-12, tag-314, F56D2.2, Y57A10A.31, ddb-1, ubc-8, cdt-2, pbs-3, rle-1, uba-1, ate-1, ufd-3, npl-4.2, Y54E10A.11, apc-11, spsb-1, pbs-6,
bath-43, rbx-1, pbs-1, ubc-22, ubc-16, ari-1.1, kel-8, maea-1, bath-41, rpn-3, pdr-1, wdr-23, rnf-5, oxi-1, pas-4, rpn-8, ego-2, siah-1, pas-6, pbs-7, unc-11, ubc-1, ncl-1, pas-1, C17H11.6,
rpn-2, lin-41, ari-1.3, lin-23, bath-42, ubc-18, rpt-1, Y49F6B.9, rpn-10, csn-3, rpn-1, ubc-7, rpn-7, cul-4, C28G1.10, rpn-13, Y92H12A.2, nhl-1, ari-1.2, etc-1, mel-26
